Organism: Homo sapiens
Source: DisGeNET, all sources
Class: Congenital Abnormality

Score 0.3 or more (22):
PHC1, MCPH1, ASPM, CDK5RAP2, WDR62, STIL, RTTN, KNL1, CEP135, CEP152, CPAP, TRMT10A, CTNNB1, DPP6, RBBP8, TUBGCP3, PLK4, CIT, POC1A, NDE1, CEP63, TUBGCP6

Score 0.1 to 0.3 (5):
PNKP, INO80, TUBA3E, TSEN15, OCLN

Score below 0.1, mostly text-mined (12):
ATR, CDK6, CENPE, FKTN, XRCC4, NCAPD2, KIF14, PHGDH, IER3IP1, OSGEP, TUBGCP5, AGMO

Disease: Primary microcephaly
UMLS: C0431350
